ZNF280B (zinc finger protein 280B)
Homo sapiens, ChEA3 tissue library, lung

Content: genes co-expressed with the factor in samples of this tissue

Co-expressed genes (300):
TTC39C, PPM1N, KLHL30, RP11-820K3.2, RP11-334E6.2, PCNX2, LLNLF-187D8.1, SLC2A4, SLC60A2P1, CACNA1A, LRRC4C, NR6A1, PRCP, CYCSP35, FBXL17, SLC17A8, ARID3A, MOGAT3, UBTFL9, KLLN, SDC3, RSKR, GCNT4, BCDIN3D, NOX4,
ZNF268, AC000367.1, TRIM72, KCNJ3, RSRC1, RP3-455H14.1, ENPP1, CTD-2299E8.1, U2AF1L4, GABBR2, RP5-994D16.11, PPARA, CNKSR2, RBM22P2, LRRC37A, RP11-703I16.3, DCLRE1C, PIGX, ZNF546, EFR3B, FADS3, KXD1, DPP6, AC091493.1, CT55,
SULT1A1, ACVR2A, EEF1A1P31, SLC30A7, RAD52, SLC4A1, TOX4, SSH1, SPATA17, DCUN1D3, TIMM50, SHROOM1, MARVELD3, RP11-93O17.2, PCDHB1, RP11-451G4.2, WIPF3, OR8B7P, AMER3, HMGN1P14, FAM234B, FGF12, MEMO1, MTHFD2P1, LYPD4,
RP11-113I24.1, BAP1, NTNG1, NKX3-1, NOG, FAM110B, SPATA4, HTATSF1P1, KIAA1210, PLD5, ZNF570, SCUBE1, EMX2, ZC2HC1C, PDGFA, COMMD4, TNFRSF13C, TRIM41, MRPS23, SYT14, SLC26A4, PDE11A, RBFOX3, ADNP, SLC3A1,
TRIM59, GPLD1, ZNF333, USF1, MIA2, FAM184B, SUZ12P1, OSBPL6, CNR2, RP11-503N18.5, GRIN2A, DR1, SLITRK1, METTL16, MYOG, RP4-569D19.5, CADPS, C10orf67, PCDHGA10, GPR35, FAM124A, COMP, AC013470.6, NEK8, ZNF578,
GPR85, ZSWIM1, ERCC4, RP11-484L7.1, HSP90AB7P, TWIST1, GRM3, ZNF70, FGF8, BROX, HDHD3, RP11-480O10.2, RNF122, SLC35F1, MDGA2, THRB, PGBD4, PPIL6, RP11-324H7.1, GPATCH2, MIXL1, CCNC, SHOX, GDPGP1, B3GAT2,
DNASE1, RP11-43P5.1, SP9, BPNT1, HNRNPA1P40, MIX23, ACVR2B, BTBD9, ZSCAN4, ZNF100, RRN3P3, MS4A10, LPIN3, THAP5, RP1-34L19.1, ZNF652, LRRC19, ADH6, ZNF320, GBP1P1, RNASEH2B, CEP41, DPF3, MYADML, TIAL1,
GPR83, FAM76A, IL5RA, CELF4, PTGIR, FGF18, VDAC1P8, CDKL1, DAW1, ZNF66, GPM6B, ZBTB20, RHD, RPS14P4, PLEKHA3, SLC25A48, SERAC1, PDZD7, FMR1, PLAG1, ZNF414, ZNG1E, PIAS2, ANKS1B, RP11-111M22.2,
SEC63P2, NMD3, PRAMEF17, MTND5P27, RALYL, NOCT, HAUS5, UBTFL8, TRIM45, RP11-473P24.2, KRTAP5-4, RPGRIP1, OR7E126P, RP11-179A10.2, ME2, AL513523.1, AL513523.2, ANKRD13D, PARD6B, RAB2B, ZNF483, KANK1, RP11-532L16.1, RAD51C, ZNF527,
TIPE1, GOLGA6L17P, CACNA1E, BTBD7P1, NUDT6, SLITRK5, COL19A1, RPL12P40, AC136352.2, PCSK6, RP11-123C21.2, WNT3, CAMK2B, RP13-395E19.2, SFI1, TRPM4, BAG4, AC083899.1, SIX3, MIR1915HG, CH17-39B16.5, OR7E55P, DAAM1, CRPPA, PAK3,
ANKS4B, NPAS3, ZNF836, AC073055.2, RP11-680E19.1, ZNF969P, KLHL34, KBTBD7, KMT5AP1, RHOXF2B, HOMER2, GSTM3, PRKN, RP11-566K19.11, CHST5, PAX5, PER2, CTD-2547E10.3, RPS3AP46, SLC13A1, SCN2B, RP11-354K4.1, SNAPC3, STK33P1, SLC29A4,
NEUROD1, FAM120A2P, GTF2H5, RP11-697E2.7, RP4-673D20.6, PPP3CA, PCDHGB6, NLGN3, NPM1P11, RP11-296E7.1, LTB4R, RP11-1198D22.1, VAMP2, CPEB1, RP11-428P16.2, ZNHIT1, RP4-791C19.1, CCNI2, RNF150, ABHD18, ZNF778, UBTFL11, AC078899.1, PCDH9, GJD2
